Organism: Homo sapiens
Source: DGIdb

Targets (5):
- CHRM1 (cholinergic receptor muscarinic 1): TEND, TTD
- CHRM2 (cholinergic receptor muscarinic 2): inhibitor; ChEMBL, TEND
- CHRM3 (cholinergic receptor muscarinic 3): inhibitor; ChEMBL, TEND, TdgClinicalTrial
- CYP2D6 (cytochrome P450 family 2 subfamily D member 6 (gene/pseudogene)): FDA, PharmGKB
- CYP3A4 (cytochrome P450 family 3 subfamily A member 4): PharmGKB

Compound: FESOTERODINE
